# TG(20:3(5Z,8Z,11Z)/20:2n6/22:5(7Z,10Z,13Z,16Z,19Z))

Organism: Homo sapiens
Source: Harmonizome dataset HMDB Metabolites of Enzymes
Set type: metabolite
Association: protein-metabolite associations by manual literature curation
Measurement: association by literature curation

Genes (34):
- DGAT2 (diacylglycerol O-acyltransferase 2)
- LIPG (lipase G, endothelial type)
- SLC27A1 (solute carrier family 27 member 1)
- APOB (apolipoprotein B)
- PNLIPRP1 (pancreatic lipase related protein 1)
- APOA4 (apolipoprotein A4)
- MOGAT1 (monoacylglycerol O-acyltransferase 1)
- LIPF (lipase F, gastric type)
- P4HB (prolyl 4-hydroxylase subunit beta)
- APOE (apolipoprotein E)
- APOC3 (apolipoprotein C3)
- CES1 (carboxylesterase 1)
- CEL (carboxyl ester lipase)
- PNPLA4 (patatin like domain 4, phospholipase and triacylglycerol lipase)
- PNPLA3 (patatin like domain 3, 1-acylglycerol-3-phosphate O-acyltransferase)
- CETP (cholesteryl ester transfer protein)
- PNLIP (pancreatic lipase)
- LIPE (lipase E, hormone sensitive type)
- PNLIPRP2 (pancreatic lipase related protein 2 (gene/pseudogene))
- LPL (lipoprotein lipase)
- MOGAT2 (monoacylglycerol O-acyltransferase 2)
- APOA5 (apolipoprotein A5)
- CPT1A (carnitine palmitoyltransferase 1A)
- CPT2 (carnitine palmitoyltransferase 2)
- MTTP (microsomal triglyceride transfer protein)
- APOA1 (apolipoprotein A1)
- CPT1B (carnitine palmitoyltransferase 1B)
- CD36 (CD36 molecule (CD36 blood group))
- DGAT1 (diacylglycerol O-acyltransferase 1)
- LIPA (lipase A, lysosomal acid type)
- LIPC (lipase C, hepatic type)
- MOGAT3 (monoacylglycerol O-acyltransferase 3)
- PLB1 (phospholipase B1)
- MGLL (monoglyceride lipase)

Link: http://www.hmdb.ca/metabolites/HMDB51190
